Organism: Schizosaccharomyces pombe
Source: PomBase single-locus phenotype annotations

Genes whose perturbation gives this phenotype (4):
- dni1 (tetraspan protein, claudin Dni1): dni1delta (deletion, Other) PMID:19627505
- fus1 (formin Fus1): fus1-B20 (unknown, Not assayed or wild type, microscopy) PMID:7791776
- scd1 (RhoGEF Scd1): scd1delta (deletion, Other) PMID:7923372
- scd2 (Cdc42 GTPase complex scaffold subunit Scd2): scd2delta (deletion, Other) PMID:7923372

Phenotype: normal agglutination
A cell adhesion phenotype in which cells adhere to other cells of compatible mating type normally (i.e. agglutination is indistinguishable from wild type).
Identifier: FYPO:0003135
Synonyms: normal agglutination involved in conjugation with cellular fusion
Parent terms: is a normal cellular process
